# regulation of odontoblast differentiation

Organism: Bos taurus
Source: Gene Ontology annotations
Aspect: biological process
Evidence codes: ISS sequence or structural similarity

Any process that modulates the frequency, rate or extent of odontoblast differentiation.

Genes annotated directly (2):
- CEBPB (CCAAT enhancer binding protein beta): involved in, ISS PMID:15308669
- NFE2L1 (NFE2 like bZIP transcription factor 1): involved in, ISS PMID:15308669

Further genes annotated to more specific terms (3):
BMP4, MSX1, IPO7

Identifier: GO:1901329
Parent terms: is a regulation of epithelial cell differentiation
Regulates: regulates odontoblast differentiation
Child terms with annotated genes: negative regulation of odontoblast differentiation (1); positive regulation of odontoblast differentiation (2)
